# alpha-tubulin binding

Organism: Arabidopsis thaliana
Source: Gene Ontology annotations
Aspect: molecular function
Evidence codes: IDA direct assay; IEA electronic annotation

Binding to the microtubule constituent protein alpha-tubulin.

Genes annotated directly (2):
- HDA14 (histone deacetylase 14): enables, IDA PMID:22404109
- EMB2804 (tubulin folding cofactor B): enables, IEA

Identifier: GO:0043014
Synonyms: alpha tubulin binding
Parent terms: is a tubulin binding
